Organism: Candida albicans SC5314
Source: Gene Ontology annotations
Aspect: cellular component
Evidence codes: IEA electronic annotation

Genes annotated directly (2):
- APE2 (metallo-aminopeptidase): part of, IEA
- LKH1 (bifunctional aminopeptidase/epoxide hydrolase): part of, IEA

GO term: NVT complex
A protein complex that is capable of contributing to protein localization by the NVT pathway. In fission yeast, the Nvt complex consists of Ape2, Lap2 and Nbr1.
Identifier: GO:0061957
Parent terms: is a protein-containing complex
